Compounds and their targets, DGIdb
Organism: Homo sapiens

PMID27977313-Compound-30: TXNRD1 (TTD)
PMID27977313-Compound-32: TXNRD1 (TTD)
PMID27977313-Compound-43: TXNRD1 (TTD)
PMID27977313-Compound-48: TXNRD1 (TTD)
Terpyridineplatinum(II) complexe 1: TXNRD1 (TTD)
Terpyridineplatinum(II) complexe 2: TXNRD1 (TTD)
4-aryl quinol derivative 3: TXNRD1 (TTD)
4-aryl quinol derivative 5: TXNRD1 (TTD)
Benzisoselenazolone difluorocytidine derivative 1: TXNRD1 (TTD)
Binuclear gold(I) compound 1: TXNRD1 (TTD)
Binuclear gold(I) compound 2: TXNRD1 (TTD)
Disulfide compound 1: TXNRD1 (TTD)
PMID27977313-Compound-19: TXNRD1 (TTD)
PMID27977313-Compound-28: TXNRD1 (TTD)
PMID27977313-Compound-31: TXNRD1 (TTD)
PMID27977313-Compound-45: TXNRD1 (TTD)
PMID27977313-Compound-5: TXNRD1 (TTD)
PMID27977313-Compound-6: TXNRD1 (TTD)
Triazole gold complexe 1: TXNRD1 (TTD)
Palmarumycin derivative 3: TXNRD1 (TTD)
PMID27977313-Compound-27: TXNRD1 (TTD)
PMID27977313-Compound-39: TXNRD1 (TTD)
FOTEMUSTINE: TXNRD1 (TTD); MGMT (NCI)
Golden phosphorous acetyletic compound 1: TXNRD1 (TTD); NR3C1 (TTD)
Golden phosphorous acetyletic compound 2: TXNRD1 (TTD); NR3C1 (TTD)
Terpyridineplatinum(II) complexe 4: TXNRD1 (TTD); NR3C1 (TTD)
Terpyridineplatinum(II) complexe 3: TXNRD1 (TTD); NR3C1 (TTD)
Acyl oxymethyl acrylamide ester derivative 1: TXNRD1 (TTD); NR3C1 (TTD)
AUROTHIOGLUCOSE: TXNRD1 (inhibitor; ChEMBL)
Pyrazolopyridine derivative 5: TYK2 (TTD)
Thiazolopyridine derivative 1: TYK2 (TTD)
TYrosine kinase 2 inhibitor: TYK2 (TTD)
Aminopyridine derivative 1: TYK2 (TTD)
Aminopyrimidine derivative 5: TYK2 (TTD)
PMID27774822-Compound-Figure3CompoundI-165: TYK2 (TTD)
Imidazopyridine derivative 3: TYK2 (TTD)
PMID27774822-Compound-Figure9Example15: TYK2 (TTD)
Bis-aminopyrimidine derivative 5: TYK2 (TTD)
Pyrrole derivative 7: TYK2 (TTD)
Pyrrolo-pyridone derivative 3: TYK2 (TTD)
